Organism: Homo sapiens
Source: miEAA, NPInter mature

microRNAs (3):
hsa-miR-125b-5p, hsa-miR-4644, hsa-miR-6088

microRNA set: KLF13
